GO term: clustering of voltage-gated potassium channels
Species: Sus scrofa
Database: Gene Ontology annotations
Description: The process in which voltage-gated potassium channels become localized together in high densities. In animals, voltage-gated potassium (Kv) channels are clustered beneath the myelin sheath in regions immediately adjacent to paranodes, called juxtaparanodes, and along the inner mesaxon within the internode.
Identifier: GO:0045163
Synonyms: clustering of voltage gated potassium channels; clustering of voltage-dependent potassium channels; Kv channel clustering; voltage-gated potassium channel clustering
Parent terms: is a neuronal ion channel clustering
Aspect: biological process
Evidence codes: IEA electronic annotation

Genes annotated directly (2):
- CNTN2 (contactin 2): involved in, IEA
- DLG2 (discs large MAGUK scaffold protein 2): involved in, IEA
